Organism: Mus musculus (genes given as human orthologs)
Source: Harmonizome dataset Allen Brain Atlas Adult Mouse Brain Tissue Gene Expression Profiles
Set type: tissue
Association: gene-tissue associations by differential expression of gene across tissues
Measurement: gene expression by in situ hybridization

High expression (688):
TBC1D14, LCN8, IQCK, FGF16, ACVR2B, KCNJ2, DDX28, SLC8B1, RIPPLY2, GADD45B, SLC22A16, ZSCAN5B, TIMM10B, LSS, ADGRF5, SLC25A37, TH, OR14J1, GUCA2A, BOD1L1, XYLT2, IFI35, KDELR2, FBXO36, NOPCHAP1,
CHAF1B, FASTKD2, KAT14, TFCP2L1, MEX3C, GDF11, ILDR1, IL1B, LYPLAL1, TEKTL1, CCDC191, SYT9, CES5A, STYXL2, OR8D4, ATP2A2, NARF, TBC1D25, LTO1, HMMR, VGLL1, PLEKHA8, SPOCK3, IFT57, MGST3,
B4GALT5, DIO1, ZNF585A, CNKSR1, SRXN1, ZNF778, ARHGAP28, GC, PSTPIP1, AMOTL1, BICDL1, TRMT10C, PRSS37, SLITRK3, CLCF1, CACNA2D4, ADARB1, PPM1N, REM1, TBC1D23, CFAP251, KLF6, PLGRKT, ORC4, SECISBP2L,
MLYCD, RGCC, HSD17B1, ARSJ, NHLH2, SNAPC5, CHD1L, ABHD12B, IRF8, POM121L2, RHOU, MIF4GD, ETFDH, TSPAN14, FN3K, NCK1, NSL1, GABBR2, ZNF385B, SASH1, CORO2A, CFTR, SLC28A1, PRKD1, CHEK2,
RTTN, PLCB4, TIMM23, TXNRD1, ARHGAP29, AKR1E2, ZNF605, ZNF467, CDON, SPTLC2, OR9Q1, HEATR3, GABRA4, SH3D19, GPC2, SRPK3, CRYBB3, GML, RECQL4, TP53INP1, KREMEN2, YDJC, MGAT5, ACTL7A, SLC35E2B,
TNFSF18, IYD, RAD50, PRAP1, SLC6A13, ARL14EP, POLR2F, HIP1R, CBLN4, PPP3R2, FAM111A, DSG3, RNF220, ANAPC7, TET2, ALX4, GDPD5, FBXL8, MYLK4, ARL3, MARCHF3, FAM110B, SAYSD1, DUS4L, GPR4,
TLN2, GK, ADARB2, CRYBG1, MAFK, CRELD1, AOC3, CSDE1, GPR12, APOL6, SCUBE2, MRGBP, CD69, TTC19, SIGLECL1, LYPD6, HSPH1, FRAS1, BACH2, TTC13, MAGEE2, RIIAD1, HNF1A, SLC6A16, PYCR2,
EFNA4, NSMF, LRTM2, ZDHHC11, SEZ6L, NECAB3, MCCC2, HEXIM1, TSGA13, ST6GALNAC1, IL9R, GJC1, IL12A, KLK10, DDR2, MARCO, CCL25, CIB3, FSCN1, DNAAF19, INSYN1, NDC80, IRAG1, OGG1, CCDC47,
CEMIP2, PLPP4, POLR2J, TGFB1, RAP1GAP, SLC10A5, ZNF579, ENTREP1, LYPD8, SEPTIN10, LMNTD2, SYTL3, ZMYND19, LHFPL2, MYO5A, ZDHHC22, SDR9C7, KRT5, CCT6A, CLPX, SLC40A1, OPN3, ABHD16B, SPRR3, EXTL3,
MCU, VANGL1, TLR9, EML1, SACK1C, CCDC90B, TRIT1, ZNF592, BNIP2, COL15A1, USP35, GALK2, NTNG1, PPARGC1A, CLMB, HDAC9, DDHD1, ZNF18, NUDT18, MYH13, SPON1, OSBPL3, SLC38A12, TENT5D, RAB3C,
NHLRC2, GPR153, LCP2, LTB4R, FTH1, PTK6, UNKL, GABRB2, GSS, ZFAT, ADGRF1, ACSL3, SLC29A1, ZNF804A, FAM185A, ADAMTS17, MMP15, HTT, PDCD1, OR6F1, RCC2, NDUFA7, CBX4, TOGARAM2, KCNJ9,
RNF112, C1orf174, MRPS9, PYGL, PPARD, AIMP1, KCNJ12, ERICH6B, IER3, PAXX, SOCS6, CACNA1B, TSPEAR, ZNF423, ATG4B, KCNC2, EPHX3, ITGB6, REEP2, RAB4A, ORMDL1, UGT2A1, PDP1, OBSCN, CNKSR3,
ADAM30, TMEM114, ANKRD34C, RRAD, DDX41, NANOS3, PRKDC, CCDC68, NAGS, RCAN2, UCHL1, NT5DC3, ABCA3, AP1S1, PARP2, CACNA1C, SLC7A6OS, GLT1D1, METTL1, APBB2, ITGB1BP1, FAM20C, PLEKHG1, SPOCK1, SLITRK6,
AGFG1, HGD, DPEP2, TLCD4, UBE2E3, HEXA, SUSD1, CENPK, TRIM17, FAM174A, EIF4G3, TMEM127, C9orf40, SPSB2, ADGB, LEF1, IGF1R, MEGF9, RTP2, MEOX2, C7orf25, DDO, RIOX1, CATSPERB, GPAT2,
PRDX4, LOXL3, ARSA, CLMN, CCM2, PPP2CB, ERO1B, ZNF182, KCNK7, RBMS3, CLEC4A, RGS16, ZCCHC3, EDIL3, DIPK1C, CADM4, ARL8A, LIG4, RIPOR3, SHD, PTPN4, ZC2HC1B, ZNF296, GFRA4, CAPN10,
OR51B6, SNX29, ABRA, GTF2IRD1, TGM5, CCDC158, RHOB, PRR18, TMEM163, HRH3, SLC26A3, FES, SYDE2, SDK2, RASSF10, RAMP3, SYP, SHISAL1, ADAMTS15, HMX3, C9orf152, ATP6AP2, MRGPRD, PTPN3, FRYL,
NKG7, SCN2B, RORA, PPP2R5D, MDH1B, FHDC1, YBEY, TMEM150A, SHANK3, LOXL4, MYO1B, TCF7L2, PHLPP1, RAB37, TMED5, TATDN1, APOLD1, ADAMTS19, ZNF689, GNB3, PAQR8, SIAH1, MATCAP1, CSTA, ST6GAL2,
PUF60, PXMP4, SMARCA2, GPR20, COL4A2, EVL, UFL1, DLGAP4, CYP17A1, ARID5A, SHC3, SLC24A2, SPATA33, SULT1C2, PPP2R2D, ZCRB1, CACNA2D3, SURF6, DCLK2, IQCE, LY6D, SPMIP5, CCDC134, ALPI, ACMSD,
CTSC, KIF1A, FCRL5, TMEM170A, NR1D1, PHF20, ANGPTL6, ITGA7, SIN3A, TMEM86B, PARP1, SPEM2, PBK, TDP1, L1CAM, FAM3B, AKAP8, TOP3A, RTN4IP1, GBA2, SGO1, TEKT4, EPHA1, TUBGCP5, PEX2,
FANCL, TTC5, SELP, BLTP3B, MED11, KCTD5, IL1RAP, RMDN2, LHFPL3, DDX21, MIEF2, PTPN7, TEX38, PIGL, CBX8, SLC4A9, SPZ1, RHBDD3, PI4KA, LYPD6B, PPP4R4, RASL11A, TAF1, DYM, CCDC136,
BMERB1, PKMYT1, CNST, MRPL22, DUSP12, ITGAE, MARS1, KPNB1, SHISA9, ZNF707, PPAN, RGS7BP, OXNAD1, CDC6, MDH1, AMN, IL6R, RAPSN, IL40, TICRR, PSMC3, AJAP1, CSNK2A2, CFAP119, DNAI2,
ZIC4, SCAI, TAF2, HUS1B, PLA2G1B, SLC46A2, ZNF395, ADAP2, KLHL3, CDAN1, PAX1, ASAP2, ZAP70, UROS, AFAP1, AGRN, SPSB3, GRID2IP, ALOX15, ARHGAP30, RIT1, NRIP3, GGT7, DNAJC6, LRRTM1,
RBBP9, RGS8, RELL1, MEF2A, MIX23, C11orf58, ZBTB17, DNAH2, NDUFAF4, CD44, ARF4, LHFPL6, SYT7, MYADML2, ZCCHC24, ZCCHC7, ATXN7L2, FMC1, NANOS2, DDAH1, FNIP2, BLOC1S2, AASDH, DHX35, PMEL,
RIMS3, TMEM41A, NCOA3, ZNF14, HAUS2, PODNL1, CXCL6, RPUSD4, ANGPT2, PUS7, CFAP107, NIN, MRPS28, PRKCD, GATC, STIL, SLC26A9, EMSY, SELENOW, TFF1, PTGS1, LDHC, OSBPL5, MAPK1IP1L, SLC7A13,
RIMS2, TTC24, MSL1, GARRE1, ZMIZ2, AKR1C4, KCTD18, SCG5, AVPI1, FPGS, TMOD2, PRRG4, NR0B1, GRK3, C8orf74, ADGRA1, NT5C3B, ZBTB38, GLCE, IFNG, FZD10, CCK, CDYL, CGAS, KBTBD4,
CDKL1, ACSS1, GKAP1, FARP1, SPTAN1, USF1, NSMCE2, TAAR5, MGAT5B, RDH16, PPIF, CCL3L3, NHERF1, EHBP1, TANC1, NEUROG3, SLC5A8, MMP20, MRPL38, ITGAL, PTPRJ, HOXA2, NEURL2, SLC25A43, KCNA4,
TAFA4, SORBS1, DCLRE1A, BNIPL, ASB14, KCTD21, TNFSF13, CLSTN3, CD300LF, GPAT3, DOP1A, FZD6, ESYT2, MAP1B, DNAH8, RBFOX1, FRMD4A, TMTC2, PCDHB3, NME6, CCDC169-SOHLH2, CAPRIN2, FUT9, INCA1, CRYBG2,
GAL3ST2, MYRF, CYFIP2, GASK1A, SEMA5A, RNF213, ARHGAP21, ZIC3, OR13C8, NUS1, MLF2, INPP4A, CTPS1

Low expression (435):
GMPPB, DPP3, SLC35D4, GAB2, PRADC1, TMEM178A, SLC44A5, IFNA4, OTOP1, GRXCR1, CDKL4, BLOC1S3, CCDC171, AHDC1, LAS1L, FREM1, TRDN, SLC9A9, MRPL24, TMEM45A, TRPC5, TKTL2, SH2D4A, PSMD12, APOB,
STARD13, KDM5C, NDST3, PADI1, CFI, CDKN2AIP, PALMD, NEU2, ADGRA3, SH2D6, EPB41L1, HSPB2, PRSS22, TMTC1, SPEF2, CEP192, ZMYM1, C18orf54, BDKRB1, NUDT22, LAPTM4B, TG, SP110, CCL22, TMEM185B,
TAAR2, SDR42E1, XYLB, PHPT1, LRRK2, HAS1, RPS20, YAE1, RWDD2B, CASP8, PGGT1B, DKKL1, BCL2L11, MCOLN3, LAYN, CATSPERD, FABP6, CYP20A1, CNOT4, FUNDC1, ARMH1, ATP10B, ZNF711, PDZRN3, LRRC8E,
TFAP2B, BARX1, IFRD2, BLZF1, ECM2, TTC28, FOXS1, RPS6KA2, BCL9L, PCDHGB7, PCDHGA3, TBXA2R, G6PC2, ZFAND2B, STEAP3, GMIP, CYGB, RASSF8, HES2, RETN, AGFG2, SLC22A25, SCG3, C17orf67, IQSEC3,
GUCA1B, MYO7A, C3, RAPGEF4, RGS14, CIMIP4, KCNMB2, POLI, ANO9, NXN, OXA1L, CTBP2, NAGPA, H2BC7, PABPN1L, ANTXR2, SPTLC3, KLHL7, TMEM135, KLHL40, MIDEAS, PELI2, LIFR, SGPP1, COX17,
FAAP24, FRAT2, KCNV1, S100A3, SMOC2, USP51, CDH26, GDF9, RBP1, AOX1, SLC5A6, TLE3, SWSAP1, SH3BP5, TADA1, SEC14L3, BCL2L10, ALOXE3, BEST2, CCDC121, INSRR, SLC31A2, BAZ1A, USB1, MED20,
WDHD1, CKAP2L, CLN8, HPS4, RILPL2, PADI3, PANX3, PSMB8, PLA2G4F, ATL2, CFAP65, NRAS, PDE6A, F9, PCSK5, SLC38A11, TRIM33, TICAM2, PLEKHG5, RBM47, SLC2A12, ARHGAP20, CFAP299, GSE1, ZMIZ1,
CFAP206, RPS18, AMPD1, CETN1, ATAD2, TTR, ODAD4, NEURL1, TMEM52B, GSTM4, MTARC2, CCDC80, TBC1D8B, UBE2D2, SLC4A1, SLC12A6, BZW2, TERF2IP, TTLL3, ADAT2, PARP4, MESP1, RBBP8, PARM1, MTFP1,
CD300E, CIC, TSR3, APOC2, CYP4A11, CD36, KCNE2, ADGRF4, POP5, ETFB, SEMA3E, GTF2A1, FBXO47, BTK, GORASP1, DPT, FASLG, CBLB, GTSF1L, JMJD1C, FRMD6, CD3D, COL5A1, IL2RB, TADA2A,
CHST15, ABCC6, TRAPPC2L, LY6G6D, ROGDI, MTMR9, RNF4, FOXF1, PPIL6, VPS13C, FAM217A, CCNA1, TOR3A, POLA2, RASL11B, GPBAR1, CBLN3, HOXC12, TMEM267, PPIL4, GAD1, EVA1A, LCORL, RAB43, EPHX1,
AIMP2, ATP13A3, KRT39, DCST1, RPS6, GEN1, LRRC1, FGF1, C5AR1, HCN1, MCEMP1, CCN1, STAC2, RBIS, TMEM97, PRELP, SRGAP3, TAMM41, NUBPL, GRK1, PDE11A, SLC35G1, ADH1C, UNC13C, SIPA1L1,
COL6A1, MORC4, KCNK13, MRC2, POP7, TMEM219, BMPR1A, RPS4Y1, PSMB10, SRD5A2, GSTM5, FMO5, ZNF446, CBX2, NEUROG2, LAMP5, SF3A1, KIF9, NID1, NELFE, HOXD13, MEI1, ITIH2, CEP57L1, A4GNT,
CCDC126, ISLR2, PRKD2, RAB5IF, CCDC125, IL12RB2, SEPTIN6, LRRIQ1, C1orf115, FBXO40, LMNB2, GAB3, JMJD6, TMT1B, SSMEM1, DMRTB1, NYAP2, MPP4, SERPINA7, LRRC30, ZFAND4, POLR2E, MRPL44, DLGAP2, RANBP6,
CCDC181, PDIA3, TRPM8, TEX22, OR56A4, STYK1, CTXN1, FBN1, CENPN, SSTR5, TRIM55, UBE2G2, SLC30A10, EIF1AX, SSBP3, CRISPLD1, RNF41, KLF12, ELF3, LOC100652824, RGS1, PLA2G10, TOP2B, CALN1, ZNF691,
HDAC1, QRFP, VANGL2, SNRNP200, ACSM4, LAMTOR1, TNFRSF13B, SPHKAP, POPDC1, MMP3, ME3, SLC7A14, TSPYL5, PSMB6, DLG2, TREM1, CCDC178, BGN, ELP4, TSPAN31, KLF11, CYP24A1, ZC3H4, SYNE4, PDZK1,
TNMD, ADRA2C, SCRG1, PCGF3, NMU, PAGR1, ZNF382, PRMT9, GCA, ENPP2, GTF2E2, ITGA6, KRT6B, SLC9A5, LGI4, IGFBP6, CXCR5, LZTS2, PDK4, GNPTAB, NFXL1, ALOX12B, ATN1, CCL2, SLC6A14,
DGKD, ASB10, ST6GALNAC6, RAG2, PPP2R1B, C1GALT1, CCN4, FEM1A, TRIM60, INSM2, RSPO4, ARHGEF26, PFDN1, SIM1, SNX17, CSAD, ARHGEF19, RAB7A, P3H1, OSR1, DPEP1, HAO1, NETO1, GMPPA, ARHGAP9,
ERF, HPCAL1, VAV2, PTPRB, BCAS2, VWA3B, PTGER3, IFNK, NRXN1, CDH17

Set: Ventral posteromedial nucleus of the thalamus, parvicellular part
